ODAD3 (Homo sapiens): relations recorded in curated interaction databases

ODAD3 interacts with ALKBH2 (IntAct/BioGRID) [PMID 28514442, 33961781]; CCDC136 (BioGRID) [PMID 32296183]; CCDC22 (IntAct/BioGRID) [PMID 26186194, 28514442, 33961781]; CENPH (IntAct/BioGRID) [PMID 26186194, 28514442, 33961781]; CEP170 (IntAct/BioGRID) [PMID 28514442, 33961781]; COMMD2 (IntAct/BioGRID) [PMID 26186194, 28514442, 33961781]; COMMD3 (IntAct/BioGRID) [PMID 26186194, 28514442, 33961781]; COMMD4 (BioGRID) [PMID 26186194]; COMMD8 (IntAct/BioGRID) [PMID 26186194, 28514442, 33961781]; DDX39A (BioGRID) [PMID 32393512]; EPHB6 (IntAct/BioGRID) [PMID 35384245]; FBXL4 (IntAct/BioGRID) [PMID 26186194, 28514442, 33961781]; FGFR3 (IntAct) [PMID 32814053]; GLE1 (IntAct) [PMID 32814053]; GOLGA5 (IntAct/BioGRID) [PMID 26186194, 28514442, 33961781]; GOPC (BioGRID) [PMID 26186194]; GSN (IntAct) [PMID 32814053]; HERC2 (BioGRID) [PMID 26186194]; HRAS (IntAct) [PMID 32814053]; IFT22 (IntAct/BioGRID) [PMID 26186194, 28514442, 33961781]; IFT46 (IntAct/BioGRID) [PMID 26186194, 28514442, 33961781]; IFT74 (IntAct/BioGRID) [PMID 26186194, 28514442, 33961781]; IFT81 (IntAct/BioGRID) [PMID 26186194, 28514442, 33961781]; IFT88 (IntAct/BioGRID) [PMID 26186194, 28514442, 33961781]; KDM1A (IntAct/BioGRID) [PMID 23455924].
ODAD3 interacts with KLF11 (IntAct) [PMID 32814053]; KRT24 (IntAct/BioGRID) [PMID 32296183]; KRT27 (IntAct/BioGRID) [PMID 32296183]; MTFR1 (IntAct/BioGRID) [PMID 26186194, 28514442]; MTUS2 (IntAct/BioGRID) [PMID 32296183]; NECAB2 (IntAct/BioGRID) [PMID 25416956]; NEURL4 (BioGRID) [PMID 26186194]; NSMCE4A (IntAct/BioGRID) [PMID 26186194, 28514442, 33961781]; ODAD1 (IntAct/BioGRID) [PMID 25416956]; PRKN (BioGRID) [PMID 35256949]; RABEP1 (IntAct/BioGRID) [PMID 32296183]; RGPD5 (IntAct/BioGRID) [PMID 26186194, 28514442, 33961781]; RGPD6 (IntAct/BioGRID) [PMID 26186194, 28514442, 33961781]; ROS1 (IntAct/BioGRID) [PMID 35384245]; SNAPIN (IntAct/BioGRID) [PMID 26186194, 28514442, 33961781]; SPRED1 (IntAct) [PMID 32814053]; SUV39H1 (IntAct/BioGRID) [PMID 23455924]; SUV39H2 (IntAct/BioGRID) [PMID 23455924]; TFIP11 (IntAct/BioGRID) [PMID 25416956, 32296183]; TRIM44 (IntAct/BioGRID) [PMID 28514442, 33961781]; TXLNB (IntAct/BioGRID) [PMID 25416956]; UBQLN1 (IntAct) [PMID 32814053]; USHBP1 (IntAct/BioGRID) [PMID 32296183].
ODAD3 is in a complex with CLXN (IntAct) [PMID 14681455, 25192045, 35006274]; ODAD1 (IntAct) [PMID 14681455, 25192045, 35006274]; ODAD2 (IntAct) [PMID 14681455, 25192045, 35006274]; ODAD4 (IntAct) [PMID 14681455, 25192045, 35006274].